Organism: Drosophila melanogaster
Source: Alliance of Genome Resources disease annotations
Evidence codes: IEA electronic annotation

Associated genes (1):
- Vps13 (Vacuolar protein sorting 13): implicated via orthology, IEA based on VPS13 (Sce), VPS13C (Hsa)

Disease: Parkinson's disease 23
An early-onset Parkinson disease that has material basis in homozygous or compound heterozygous mutation in the VPS13C gene on chromosome 15q22.
Identifier: DOID:0060896
Synonyms: autosomal recessive early-onset Parkinson's disease 23; autosomal recessive early-onset Parkinson disease 23; PARK23; VPS13C-related condition
Parent terms: is a autosomal recessive disease; is a early-onset Parkinson's disease
